Organism: Mus musculus
Source: miEAA, miRWalk Diseases mature

microRNAs (44):
mmu-miR-126a-3p mmu-miR-195a-5p mmu-miR-132-3p mmu-miR-141-3p mmu-miR-24-2-5p mmu-miR-204-5p mmu-miR-17-5p mmu-miR-125b-5p mmu-miR-20b-5p mmu-miR-16-5p mmu-miR-25-3p mmu-miR-465a-5p mmu-miR-378a-3p mmu-miR-378a-5p mmu-miR-31-5p mmu-miR-135b-5p mmu-miR-92a-3p mmu-miR-200a-3p mmu-miR-200b-3p mmu-miR-10b-5p mmu-miR-146a-5p mmu-miR-223-3p mmu-miR-324-5p mmu-miR-155-5p mmu-miR-221-3p
mmu-miR-297b-5p mmu-miR-101a-3p mmu-miR-137-5p mmu-miR-106a-5p mmu-miR-297b-3p mmu-miR-429-3p mmu-miR-346-5p mmu-miR-19b-3p mmu-miR-206-3p mmu-miR-203-3p mmu-miR-132-5p mmu-miR-23b-3p mmu-miR-21a-5p mmu-miR-124-3p mmu-miR-140-5p mmu-miR-326-3p mmu-miR-137-3p mmu-miR-15a-5p mmu-miR-200c-3p

microRNA set: Neoplasms
